ZNF616 (zinc finger protein 616)
Homo sapiens, ChEA3 tissue library, muscle

Content: genes co-expressed with the factor in samples of this tissue

Co-expressed genes (300):
ZNF486, ZNF329, FER, RPGRIP1L, ZNF234, ZNF624, ZNF28, CEP57L1, ZNF841, SLC33A1, ZNF836, GCC2, ZNF626, KRABD5, ZNF557, TRNT1, ZNF260, ZNF813, ZNF430, AFG2A, ZNF829, ATM, ZNF85, TFPI, CPSF2,
TOR1AIP2, ZNF221, CEP295, ZNF225, TRPM7, SLC38A6, ZNF426, SLC35A5, TEX10, SPICE1, FBXO22, ZNF570, TBCK, ZNF354C, NAPG, UGGT2, STXBP4, NPAT, C9orf85, ZNF230, GDAP2, ANKRD30B, ZNF737, TMEM67, CEP162,
ATR, TRAPPC2, SANBR, ZNF583, POLK, ZNF766, PUS7L, ZFP82, ZNF675, TTC5, ZNF724, ZNF667, TMOD3, ZNF490, ZNF845, S100PBP, ZNF765, SLC30A4, CASP8, POFUT3, SCLT1, VIRMA, CNTLN, PPIP5K2, ZNF141,
MOSPD2, ZNF432, ZNF563, ZNF439, GPALPP1, LPAL2, ZBTB41, ZNF567, ACAP2, ZNF525, LIN54, ZNF615, SECISBP2L, TRIP11, TTC39B, ZNF726, KIF3A, DNAI4, ZNF283, ZNF43, ZNF347, CC2D2A, KCTD18, DNAJC10, WDR5B,
FBXL2, RSPH3, ZNF81, RAB2B, ZNF826P, SRBD1, ZNF708, IRAK4, MTAP, SLC30A6, NPHP3, PIK3C3, CEP44, MCM9, ARSK, DYNC2H1, ZNF470, METTL6, LRRC58, PTPN2, AQR, SMC6, CCDC144CP, ZNF621, CGAS,
ZNF701, ZNF284, AP005901.1, LCA5, ZNF876P, CFAP97, CNOT2, MINDY2, ZSCAN12, ZNF585B, TMEM68, CDC27, CYP20A1, RNASEL, APPBP2, ZNF665, RO60, TRPM3, HERC4, TYW5, ZNF451, LCTL, RLIM, ATP7A, EVI5,
NEK5, RBMS3, RSPRY1, TMEM170A, NBEAL1, PRXL2C, FAM217A, ANGEL2, ZNF136, USP37, USP8, DNAJB14, SRGAP2C, PTAR1, GTF2H1, LIN7C, NBPF20, CEP126, RAB3GAP2, TBC1D30, RPL23AP82, PRDM5, ZNF382, ZNF595, TMPRSS11BNL,
ZMYM1, CATSPERT, MAP3K13, ZNF107, FAM151B, IRAK1BP1, PAFAH1B2, ZNF528, MS4A10, MYCBPAP, CFAP97D1, SNX14, DNAJC3, CEP97, ARID4B, ZRANB3, ACOXL, UEVLD, CCDC66, VTI1A, PCNX4, CEP135, ZNF124, INTS6, DRC9,
ERCC6L2, ZC3H14, ALPK1, INIP, SKIC3, ZNF121, DDX18, DDX25, GNAI3, MOGAT3, ZNF8, NAV3, ZNF674, FBXO36, DHFR2, HAMP, TMEM135, FCRL2, ZNF714, ZNF780A, RP11-849H4.2, ESCO1, METTL8, CEP76, PHF3,
TRMT10B, REV3L, ANKRD42, STAM2, MAN1A2, SLC35D4, PHACTR2, ZNF677, LCN15, OTULIN, CCDC144BP, TASOR, TSPAN10, THUMPD1, SYCP1, NAALADL2, ZZZ3, DNAH9, CPLANE1, RP11-586D19.1, PCDHB13, SETDB2, AL109923.1, ZNF254, LRRC57,
PFN1P2, MRPS17P1, MORN3, HFE, ASCC3, CRLF3, RP5-1063M23.3, RAB22A, ZMYM6, TBL1XR1, APLF, ZNF623, ZNF484, KATNAL1, ZBTB35, SLC35A3, ZNF717, ZNF440, ESCO2, ZBTB8A, NBPF9, CENPC, RUFY2, PDS5A, ATL3,
VMA21, VPS13B, TOPORS, DIRAS2, ZNF558, ZNF549, ZNF681, ZNF880, PMS2, ZNF93, RP5-1000K24.2, PDZD8, ZFP14, AC111200.2, CTC-281F24.3, ANKRD62, SLC25A53, RBBP9, ZNF101, PPM1D, ZNF37A, IFT88, TPR, EEA1, THADA
